autosomal recessive nonsyndromic deafness 15
Xenopus tropicalis, Alliance of Genome Resources disease annotations

An autosomal recessive nonsyndromic deafness that has material basis in mutation in the GIPC3 gene on chromosome 19p13.

Identifier: DOID:0110470
Synonyms: autosomal recessive deafness 15; autosomal recessive deafness 72; autosomal recessive deafness 95; AUTOSOMAL RECESSIVE NONSYNDROMIC HEARING LOSS 15; DFMB15; DFNB15
Parent terms: is a autosomal recessive nonsyndromic deafness
Evidence codes: IEA electronic annotation

Associated genes (1):
- gipc3 (GIPC PDZ domain containing family member 3): implicated via orthology, IEA based on GIPC3 (Hsa)
